# eukaryotic translation initiation factor 2alpha kinase activity

Organism: Saccharomyces cerevisiae S288C
Source: Gene Ontology annotations
Aspect: molecular function
Evidence codes: IBA biological aspect of ancestor; IDA direct assay; IEA electronic annotation

Catalysis of the reaction: ATP + [eukaryotic translation initiation factor 2 alpha subunit] = ADP + [eukaryotic translation initiation factor 2 alpha subunit] phosphate.

Genes annotated directly (1):
- GCN2 (serine/threonine-protein kinase GCN2): enables, IDA PMID:1739968; IDA PMID:8798780; IDA (has input SUI2) PMID:8798780; IEA; 1 more

Identifier: GO:0004694
Parent terms: is a protein serine/threonine kinase activity
